Organism: Homo sapiens
Source: Harmonizome dataset DISEASES Text-mining Gene-Disease Association Evidence Scores
Set type: disease
Association: gene-disease associations from automated text-mining of biomedical literature
Measurement: association by text-mining

Genes (1057):
DMD DAG1 PMP22 LAMA2 DYSF MPZ MUSK UTRN EMD GJB1 SGCA CAPN3 PABPN1 FKTN FKRP LMNA SGCG SGCD CAV3 GNE TTN CACNA1A GDAP1 POMT1 SMN2
POMGNT1 KCNA1 MSTN CHRNA1 DUX4L6 DNM2 SMN1 ACHE MTMR2 GK MYOD1 SGCB CHRNE COL6A2 RAPSN MFN2 DUX4L8 COL6A3 POMT2 DOK7 ANO5 EGR2 PIK3C2A MYOT COL6A1
DMPK SSPN BCHE RYR1 PLEC PRX CAMP FRG1 MYOG MB NEFL FIG4 MGAT4C TRIM32 SELENON CHRND SH3TC2 HSPB8 CD4 CHRNB1 MTM1 ITGA7 MYOF SBF2 NEB
MYF5 LITAF LAMB2 HSPB1 MBNL1 MYH7 LRP4 CHRNA4 GARS1 MYH6 GAA CNBP TRIM72 DTNB ELP1 DUX4L9 CASQ1 OMG DNAH8 COLQ SNTA1 FRG2 KCNA4 PAX7 CKM
PKLR CACNA1S FGD4 AQP4 NR0B1 SUN1 NMT1 SYNE1 EIF6 GLB1 SGCE PKM CAVIN1 BANF1 AMPD1 TGFB1 PDLIM3 YARS1 CASQ2 SLMAP CST7 MATR3 LMNB1 TPM1 TRPC1
SNTB1 TCAP DNAJB6 LEMD3 CA3 MYF6 NDRG1 KIF1B GFPT1 TMPO CACNB4 TRPV4 FRG2B CELF1 VCL VAC14 LARGE1 SCN4A INF2 MYH2 ATP2A1 SOX1 MGAT5 RAB4A LDB3
CAPN2 ANKRD2 SBF1 FOXP3 AHNAK CRPPA SPTB MAG AGRN CMYA5 FLNC CKMT2 SULT2B1 MYL1 LARGE2 LY86 CAST AIRE CKMT1B LMNB2 FST MBNL3 CTLA4 DPM3 SNTB2
ACTN2 CKMT1A CKB FBXO32 HLA-DRB1 SOX10 RXYLT1 CHKA OMD CLCN1 ZFP64 PRR20C PRR20E TUBBP5 TUBBP1 IGF1 SACS SOD2 HLA-A SHC2 EGFLAM APPL1 VCP POMC NAIP
FHL1 PRR20A MFN1 B3GALNT2 LTBP4 ANK1 KCNAB1 DCN PIKFYVE MYEF2 DYNC1H1 DUXA GPX1 BGN SYNM GMPPB HNRNPA1 MYOZ1 MTMR6 GPX5 PLS1 GPX4 SYT1 CHKB CRYAB
CHAT GJC3 TEKT3 AARS1 THAP1 CACNB2 CYBB DRP2 PAMR1 MYH8 DPYSL5 PAX3 CAV1 AKAP12 TAF11 TRPV2 PRKN SLC25A4 CALM3 PRPS1 CALM2 KEL AR CALM1 GDAP1L1
MBP TNNT2 MIR133B DPAGT1 ALB BSCL2 BAG3 DCTN4 ACTA1 MYH3 ALG1 PTPN22 CD55 PPIF PARVB SCN8A KCNA2 TNNT1 MYBPC1 STIM1 DHTKD1 SCN3A CAT CD79A PGK1
ARHGEF10 LMO7 TPM2 COX10 ACKR1 TRPC3 PRRT2 SGCZ AKT1 TNFSF13B FN1 CS QDPR MEF2C LAMP2 DPM1 POMK NCAM1 MNX1 HLA-B HPX IL1RAPL1 CDRT15 IGHMBP2 GAN
CHRNG PYGB DNAJB1 OTC TNF PYGL TPM3 MFF XG GNB4 DDX20 BBOX1 CTSB IGFN1 NEURL2 AHNAK2 HSPA4 SIX5 PLEK SPATA18 KTN1 DNAJC11 IL4 B3GNT1 MRI1
PYGM SLC1A3 MYOM2 IL2 SIMC1 TRIM43 GARIN3 COL6A6 PDE5A PLN GAD2 TNNT3 MBNL2 PNKD INS CTSS PRF1 TMEM43 POLG HLA-DQA1 CFAP126 AMELY MYH1 DCTN1 HLA-DQA2
SLN ACE MLC1 XK ASH1L CFL2 TRIM17 OTOF CMAHP DES ADRA1D CYP2D6 HNRNPC ITPR3 ACTG1 GOT1 MGAM AMELX LBR SETX ANO10 PFKM ACTC1 ZFX ST14
ALPP COL6A5 GOT2 NOL8 ERC2 TOR1AIP1 USPL1 AMPH DMWD ENO3 FGF2 CELF2 TNPO3 APOC2 F8 LDHAL6A ALPG YAF2 TBC1D5 MYL3 ALPL GCH1 CD5 HRAS MEF2A
ITPR1 CSRP3 B3GALNT1 ACP3 MYOCD KLHDC10 MYOM1 ZFY IFNA1 MMD2 ATP2A2 B3GAT1 GPHN CADM4 HNRNPDL GJC2 MMP9 ANKRD1 ELAVL2 CTSA LY96 MTMR3 CD59 SMG1 SRY
GJA1 SRRM2 NAP1L1 NOTCH1 MMP2 ACYP1 HMGB2 ALG14 SELENOK NGF GSR CYP2D7 HLA-C TNNI3 HNRNPLL NEK6 TWNK ADAM12 G6PD TMED2 ANO2 UPF1 LDHAL6B ACTB TSPO
AVL9 DRD2 NR3C1 KCNJ10 P2RX2 MLIP ATP1A2 RIPOR2 OBSCN H3-7 TRPM4 ATIC CXCR5 COL22A1 SPP1 ELAVL3 KCNA6 H3-3B H3-3A SNRNP27 RNF10 CTDP1 TGFBI CD19 MAN1C1
ELAVL4 CD68 CD44 SYT14 CXCL13 IL1B LDHA B4GALNT2 EID2B JPH1 MBD3L2 KBTBD13 HSPB6 CYP21A2 PGM5 LTA SLC12A6 KCNQ2 MDH2 MAMSTR LAMA4 RYR2 LAMA1 CELSR3 STAU2
FBXO40 SMG8 PVALB NTF3 HTR1A NDUFA5 PRMT3 CHST10 PROM1 IL10 NID1 SYT2 AKAP1 CALD1 HLA-DPB1 SDK2 NAXE MYH13 CD276 GPX3 SIL1 IL17B CR1 PITX1 SRL
ACYP2 CCN2 CRYM TMEM26 LDHB RAB7A TVP23B C1QBP PKD1L2 ORAI1 CD58 BSN MYL6B RAB24 SNX25 ANK2 FMN1 ATXN3 TAFAZZIN NHLRC1 MMD WWP1 TRA2B ACTR2 DLG1
TRIM11 ILK SIRT1 KAZN NT5E CTSV ERC1 SRF DUX4L4 DENR DCTN3 HTN3 PTPRD OAT ZC3H14 CCL21 NBEAL1 UBL4A DTNA TAOK3 TRAK2 ZSCAN4 CNTF SDC2 FLNA
YTHDC1 NRG2 KCNA10 RHOF CRIPT PIAS4 CD86 SAMD4A BNIP3 HDAC9 SRSF2 CSNK1G2 MECR BPGM CNR2 INSR DNAJB2 PGAM2 LAMP1 GATM CD34 FOXK1 NDRG4 BCO1 KCNQ3
NGFR KRTAP11-1 KIF21A SMARCD2 ALG13 HLA-E HCAR1 TOR1A OR5AC2 BIN1 YIPF1 YIPF7 IFNB1 S1PR2 NES CTSC HS3ST3B1 AK1 CTBP2 SDC3 TUBB2A YY1 FKBP1A KLK11 SYT3
PLA2G6 ARIH2 MGAT1 RPL9 SLC8A1 SYTL2 CACNA1D TNIP1 CASP3 ADRB2 PTPN12 ALDOA GJA5 TSG101 LAMA5 COX6A1 NFATC1 LCK HTT SECISBP2 SLC25A31 SNX2 PMP2 PLEKHG5 SEPTIN12
CTSL NOS3 NAB1 MBTPS1 BDNF GRIN2A PCYT2 NDUFB6 PTPMT1 LDHC TNC SSBP3 CD40LG PRMT1 RFXANK RAB35 BCS1L BAX SRC ARPC5L CLMN PTPN11 CD80 GYS1 TJP1
AGER GZMH ZNF91 CD40 PGAM1 AGL COQ9 TUBB OBSL1 CAVIN4 EEA1 MICU1 ANO1 SRPRA ALG11 MGAT5B PANX1 TXNRD3 JUN CAPN10 MTMR14 GANC HSPG2 FLNB ARPC5
C3 LIX1 IL6 NOS1 DDX47 MYH4 SELENOT HDAC6 FGF1 RPS13 CANX NOTO SRSF3 PCOLCE PLS3 CD69 ITGB1 CASK KLF10 NAB2 MECOM SARS1 FBXO17 CACNA1B EPRS1
LGI1 VPS13C KIF5A RYR3 SOX21 CHRM1 TFG DRD3 PREPL KCNH6 AFP AGPAT2 AVP CYP1A2 CDR2 PTPN3 CNTN2 GRIN2B CNTNAP2 COMT DYNLT1 ENOX1 HNRNPL PRSS16 CSF2
TRAC PLP1 ZNF77 SNED1 RELB UBR4 C5AR1 TG VPREB1 PIK3CG HLA-DQB1 PHYH TSR2 TCHH MOG TMX1 ATP7A STAM GOLIM4 CIC IGHV3-30 GABRB1 DRD5 ICAM1 PTPRR
IL7R PSMA1 LEO1 ZFYVE1 NRG4 CDIP1 KCNA5 HLA-DQB3 GNAL ENO2 GRIN3B TNFRSF13C IL2RA GRP SON TSR1 DARS2 GRIN3A THBD HTR2C DARS1 PANX2 PGA3 PGA4 BRDT
RND1 TSHR GBA2 CLEC4C POU4F3 SCN1A GFER WAC SLC18A2 KCNAB2 NDUFV2 TNFRSF1B PXDN SCO1 CHRNB2 NELFCD PNPLA6 RBP3 TFRC AFG3L2 PTPRC HSPD1 SOX3 VPS11 MBD4
AADAT NLE1 XPNPEP1 PDHA1 SRI MBD5 GRIN1 KYAT1 SPTLC1 MAOA CTNND2 HSBP1 MRPS7 LRSAM1 CXCR3 CTTN CENPC C4A NDRG3 TNFRSF4 ADA MIR185 CNTFR MAGI2 VPS33A
RHOT1 TNFRSF21 HYLS1 PDP1 GABBR1 MYO9A CD52 GABRG2 GNAT3 MTMR1 PIK3R4 RAB3A GJB5 CCNA1 RCVRN PHGDH DYNLRB1 MED25 SCN1B MTRFR CAV2 SNX1 CACNA1F COCH VPS29
PRKCSH HM13 PTBP1 NRCAM CACNA1G SLC2A1 SCAI UBE4B PPP1R1B SCN2B TAF1 BAZ1B NEDD4 EMP1 NTF4 ELP3 CSN3 TPGS2 RGS2 NEFM EMP3 MNT ZNF185 CADM1 PDYN
MRPL49 SLC23A2 PNMA2 RACK1 DNAH14 DNAH12 KCNJ2 CDR1 HGS MYLIP CTNND1 FUT2 INPP4B CNTNAP1 ITGB2 BBS1 PANK2 SLC3A1 USP6 CP IL4R GSTT2 DAND5 ID1 GZMK
HTR2A EPS8 KCNJ1 TOX HINT1 GSTT2B SLC23A1 NTRK1 RDH11 ICMT GRM5 HADHB BBS10 CNR1 PER1 OPA1 NMNAT1 OGG1 OPRM1 RPLP0 HOXD10 TYRO3 SLC5A8 PRSS12 MYO7A
KCNQ1 SRCIN1 NFASC RAB6B ALDOC GPR50 MEF2D KLHL2 DPM2 KIF1A NFIX MYL2 PACSIN2 KCNJ12 FKBP1C CD177 INA TMSB4X NRIP1 RNF135 GAMT SH3GL1 PTS DBH CEPT1
DYNLT3 VPS35 GFAP FKBP14 VBP1 DNAH9 DMRT2 TRIP6 TCF3 BID NUP153 HRC SNORA29 PIDD1 SORBS2 P2RX1 UBQLN2 GJD2 CHPT1 NPPB RPS14 SLURP1 MYPN KMT5B TRPC6
PLOD3 ADAM28 PEMT AATF NRG1 ZKSCAN7 ITGB1BP2 FARP1 GSN BCLAF1 MIR31 NDFIP1 MSRB1 SLC25A5 ERBIN TRIM71 F9 DRD4 CSPG4 CIITA TDP1 CKAP5 ACO1 TLN2 ITGA6
FICD EEF1A1P6 PER3 IL17A PRL SPTBN2 IGHV3-9 NUMBL ADD2 LY6D GINS2 F8A1 F8A2 BAG6 NDUFS4 HOMER2 DNM1 STX1A WNT7A TMOD1 IPO13 CAPN9 MTX1 CYREN SOX2
ALDOB IGLV9-49 BIN3 IDH2 HFM1 MGP DNAH5

Gene list: neuromuscular disease
A neuropathy that affect the nerves that control the voluntary muscles. (Human Disease Ontology, DOID_440)
